Organism: Xenopus tropicalis
Source: Alliance of Genome Resources disease annotations
Evidence codes: IEA electronic annotation

Associated genes (1):
- cebpe (CCAAT enhancer binding protein epsilon): implicated via orthology, IEA based on CEBPE (Hsa)

Disease: immunodeficiency 108
A primary immunodeficiency disease that is characterized mainly by autoinflammation, often manifest as onset of recurrent episodes of abdominal pain associated with fever and elevated inflammatory markers around adolescence and that has material basis in homozygous mutation in the CEBPE gene on chromosome 14q11.
Identifier: DOID:0061077
Synonyms: IMD108; immunodeficiency-108 with autoinflammation; Pelger-Huet-like anomaly and episodic fever with abdominal pain
Parent terms: is a autosomal recessive disease; is a primary immunodeficiency disease; is a Fever; is a Abdominal Pain; is a leukocyte disease
